MP_DECREASED_TRABECULAR_BONE_MASS
Mus musculus, MSigDB 2026.2.Mm, Mammalian Phenotype Ontology

reduced total amount of trabecular bone tissue contained in the skeleton

Exact source: MP:0010873

Members (19):
- Pkd1 (polycystin 1, transient receptor potential channel interacting)
- Cd40lg (CD40 ligand)
- Mcph1 (microcephaly, primary autosomal recessive 1)
- Cd40 (CD40 antigen)
- Mgp (matrix Gla protein)
- Tnni2 (troponin I, skeletal, fast 2)
- Itgb2 (integrin beta 2)
- P3h1 (prolyl 3-hydroxylase 1)
- Tmem178 (transmembrane protein 178)
- Il10 (interleukin 10)
- Nlrp3 (NLR family, pyrin domain containing 3)
- Tle4 (transducin-like enhancer of split 4)
- Cnot3 (CCR4-NOT transcription complex, subunit 3)
- Zbtb40 (zinc finger and BTB domain containing 40)
- Spry2 (sprouty RTK signaling antagonist 2)
- Tnfrsf11b (tumor necrosis factor receptor superfamily, member 11b (osteoprotegerin))
- Lrp5 (low density lipoprotein receptor-related protein 5)
- Nfix (nuclear factor I/X)
- Cthrc1 (collagen triple helix repeat containing 1)
